# negative regulation of ferroptosis

Organism: Bos taurus
Source: Gene Ontology annotations
Aspect: biological process
Evidence codes: IBA biological aspect of ancestor; IEA electronic annotation; ISS sequence or structural similarity

Any process that stops, prevents, or reduces the frequency, rate or extent of ferroptosis.

Genes annotated directly (7):
- ALDH7A1 (aldehyde dehydrogenase 7 family member A1): involved in, ISS
- HMOX1 (heme oxygenase 1): involved in, ISS; IEA
- FTH1 (ferritin heavy chain 1): involved in, ISS
- AIFM2 (AIF family member 2): involved in, IBA; IEA
- GPX4 (glutathione peroxidase 4): involved in, ISS; IEA
- LOC281806 (glutathione S-transferase pi 1): involved in, ISS
- NFE2L2 (NFE2 like bZIP transcription factor 2): involved in, IEA; ISS

Genes annotated directly: involved in, IEA (5):
- SLC7A11 (solute carrier family 7 member 11)
- NQO1 (NAD(P)H quinone dehydrogenase 1)
- KAT2B (lysine acetyltransferase 2B)
- FOXA2 (forkhead box A2)
- ADGRG1 (adhesion G protein-coupled receptor G1)

Identifier: GO:0110076
Parent terms: is a negative regulation of programmed cell death; is a regulation of ferroptosis
Regulates: negatively regulates ferroptosis
